# type Is motor neuron

Organism: Drosophila melanogaster
Source: FlyBase phenotype annotations (phenotypic class, or the anatomical structure affected)

Any motor neuron (FBbt:00005123) that is synapsed via type Is bouton to some muscle cell (FBbt:00005074).

Genes whose perturbation gives this phenotype (2):
- GluRIIA (Glutamate receptor IIA): GluRIIA<PV3> (larval stage) PMID:37436892
- GluRIIB (Glutamate receptor IIB): GluRIIB<SP5> (larval stage) PMID:37436892

Further genes annotated to more specific terms (70):
kay, Galphai, hkb, numb, gsb-n, Delta, hb, rho, robo1, eve, slp2, slp1, klu, insc, mid, arm, wts, ptc, ChAT, kuz, CycE, Egfr, pdm2, SCAR, Ptp52F,
Ca-alpha1D, jumu, gsb, pins, prd, sim, Hem, mats, jus, Abl, Stacl, Adf1, vnd, wg, pros, ko, orb2, pygo, nub, Ace, brat, Su(H), Dr, spdo, Alh,
RyR, ago, Cdk1, ex, pum, fz, Eaat1, caps, sav, ind, comm, D, N, Atg7, ft, sli, mam, dnc, SoxN, Ppt1

Identifier: FBbt:00007680
Parent terms: is a motor neuron
Child terms with annotated genes: larval RP2 motor neuron (67); larval RP5 motor neuron (3)
